GLMP (glycosylated lysosomal membrane protein)
Homo sapiens, TransmiR v3, ChIP-seq

Level 1: binding at a predicted promoter (4):
hsa-mir-12136, hsa-mir-4485, hsa-mir-4793, hsa-mir-7-3
